# TORC1 signaling

Organism: Nakaseomyces glabratus CBS 138
Source: Gene Ontology annotations
Aspect: biological process
Evidence codes: IEA electronic annotation

A series of intracellular molecular signals mediated by TORC1; TOR (target of rapamycin) in complex with at least Raptor (regulatory-associated protein of TOR), or orthologs of, and other signaling components.

Genes annotated directly: acts upstream of or within, IEA (4):
- CAGL0B04301g
- CAGL0F09075g
- CAGL0H03729g
- CAGL0F00495g

Identifier: GO:0038202
Synonyms: TORC1 signal transduction
Parent terms: is a TOR signaling
